Gene set: mRNA cleavage (GO:0006379)
Species: Caenorhabditis elegans
Database: WormEnrichr library GO Biological Process AutoRIF
Set type: genes linked to the term through PubMed papers that mention both

Genes (59):
gsk-3, rde-8, daf-7, pab-1, zen-4, mrpl-36, vig-1, atf-6, rde-12, ego-1, gld-1, mel-26, cgh-1, gpd-2, cdc-25.1, pal-1, fbf-2, bli-4, lin-14, wago-1, ser-2, eng-1, mlc-4, ergo-1, nmy-2,
unc-60, rbpl-1, pfs-2, rrf-3, mes-4, dcap-1, sydn-1, pos-1, fem-3, itr-1, feh-1, eri-9, F15E6.3, mex-1, xbp-1, rde-1, oma-1, ser-5, cyn-9, drh-3, nuc-1, gpd-3, cyk-1, mai-1, alg-1,
mei-1, nhl-2, cpb-3, ced-9, ife-1, pek-1, tra-2, rde-4, ifg-1
